Set: SMAD3
Species: Homo sapiens
Database: Harmonizome dataset ChEA Transcription Factor Targets
Description: SMAD family member 3. The protein encoded by this gene belongs to the SMAD, a family of proteins similar to the gene products of the Drosophila gene 'mothers against decapentaplegic' (Mad) and the C. elegans gene Sma. SMAD proteins are signal transducers and transcriptional modulators that mediate multiple signaling pathways. This protein functions as a transcriptional modulator activated by transforming growth factor-beta and is thought to play a role in the regulation of carcinogenesis. [provided by RefSeq, Apr 2009] (NCBI Entrez Gene Database, 4088)
Link: http://www.ncbi.nlm.nih.gov/gene/4088
Set type: transcription factor
Association: target gene-transcription factor associations from low-throughput or high-throughput transcription factor functional studies
Measurement: association by data aggregation

Genes (2834):
AAR2, AATF, ABCA5, ABCB11, ABCB6, ABCB8, ABCC1, ABCC11, ABCC12, ABCD4, ABCF1, ABCF2, ABHD11, ABHD2, ABHD4, ABITRAM, ABL1, ABL2, ABLIM1, ABR, ABRA, ACAA2, ACAD9, ACADSB, ACADVL,
ACAP1, ACOT2, ACOX1, ACOXL, ACP3, ACSM4, ACSS1, ACSS3, ACTA2, ACTB, ACTN1, ACTR1A, ACTR3B, ACTR5, ACYP1, ADAM10, ADAM19, ADAM28, ADAM9, ADAMTS16, ADAMTS6, ADAMTS8, ADAMTSL1, ADAR, ADARB2,
ADCY2, ADGRF1, ADGRF2P, ADGRF4, ADGRG1, ADGRG6, ADGRG7, ADIRF, ADK, ADM, ADPRHL1, ADRA1B, ADRA2C, ADRM1, AEN, AFAP1, AFAP1L2, AFDN, AFF1, AFF3, AFG2B, AFG3L1P, AFG3L2, AFP, AGAP3,
AGFG2, AGGF1, AGPAT3, AGPS, AGR2, AGTPBP1, AGTR1, AHNAK, AHR, AHSA2P, AIDA, AIFM1, AJUBA, AK8, AKAP13, AKIP1, AKIRIN2, AKR1C1, AKR1C2, AKT1S1, AKT2, ALCAM, ALDH18A1, ALDH1B1, ALDH3A1,
ALDH4A1, ALG14, ALG2, ALG3, ALK, ALKBH4, ALKBH5, ALOX5AP, ALOXE3, ALPK2, ALPP, ALX4, AMELX, AMOT, AMOTL1, AMOTL2, ANGPT1, ANGPT2, ANGPTL2, ANGPTL4, ANK2, ANKDD1A, ANKFN1, ANKMY1, ANKRD1,
ANKRD10, ANKRD11, ANKRD2, ANKRD28, ANKRD44, ANKRD49, ANKRD6, ANKRD7, ANKS1B, ANKS6, ANLN, ANO1, ANO8, ANP32A, ANTXR2, ANXA1, ANXA11, ANXA2, ANXA2R, ANXA3, ANXA4, ANXA8L1, AP1S2, AP3S1, AP4B1,
AP4E1, AP4S1, APC, APOA4, APOBEC3C, APOBEC3D, APOLD1, APOO, APP, AQP3, ARAP2, ARFGAP3, ARG1, ARHGAP11A, ARHGAP12, ARHGAP18, ARHGAP21, ARHGAP22, ARHGAP24, ARHGAP26, ARHGAP32, ARHGAP6, ARHGDIB, ARHGEF10, ARHGEF11,
ARHGEF18, ARHGEF3, ARHGEF4, ARHGEF5, ARID1A, ARID1B, ARID2, ARID3B, ARID4A, ARID5A, ARK2C, ARL11, ARL14, ARL14EP, ARL4A, ARL4D, ARMC7, ARNT2, ARRB2, ARRDC1, ARRDC4, ARSB, ARTN, ARX, ASB10,
ASB2, ASB5, ASCL2, ASH2L, ASIC2, ASIC3, ASPHD2, ASTN2, ATAD2, ATAT1, ATF3, ATG12, ATG13, ATG16L1, ATG16L2, ATG9B, ATL2, ATOH7, ATOSA, ATP12A, ATP1B3, ATP2C1, ATP6V1A, ATP6V1B2, ATP6V1D,
ATP6V1E1, ATP8A1, ATPAF1, ATPAF2, ATXN1, ATXN7L1, AVEN, AVPI1, AXIN2, AZIN1, B3GALNT2, B3GALT5, B3GALT5-AS1, B3GNT3, B3GNT5, B4GALT4, BABAM2, BACE1, BACH1, BAHD1, BAIAP2, BAIAP2L1, BAK1, BATF3, BAZ1B,
BAZ2B, BBC3, BBOX1, BCAR3, BCAS1, BCAS3, BCAT1, BCL10, BCL2L1, BCL2L11, BCL7B, BCL9L, BCR, BDH1, BEND3, BEND6, BFSP1, BHLHE40, BHLHE41, BICC1, BICD1, BICRA, BIRC3, BLCAP, BLK,
BLOC1S2, BLZF1, BMAL2, BMF, BMI1, BMP2, BMP2K, BMP7, BMPR2, BMS1, BNC1, BOD1L2, BOLA2, BORCS6, BPNT2, BRD2, BRINP3, BRIX1, BRMS1L, BROX, BSPRY, BTAF1, BTBD10, BTBD3, BTBD7,
BTG1, BTG2, BTRC, BUD23, BUD31, C10orf67, C10orf90, C14orf93, C1D, C1orf116, C1orf21, C1QBP, C2CD3, C2CD4A, C3orf52, C4orf36, C8B, C8orf74, C9orf163, C9orf43, C9orf78, CACHD1, CACNA1B, CACNA1D, CACNA2D4,
CADM1, CALCR, CALD1, CALHM3, CALM3, CAMK1G, CAMK2G, CAMKK1, CAMKK2, CAMTA1, CAND1, CAP1, CAP2, CAPN14, CAPN15, CAPN3, CAPNS1, CAPS2, CAPZA3, CARNMT1, CASP1, CASP9, CASQ1, CAST, CASZ1,
CATSPER2, CATSPER2P1, CAV1, CAVIN3, CBL, CBX1, CBX3, CBX6, CCBE1, CCDC121, CCDC14, CCDC177, CCDC181, CCDC191, CCDC198, CCDC24, CCDC34, CCDC50, CCDC81, CCDC88A, CCDC88B, CCDC97, CCL2, CCM2, CCM2L,
CCN1, CCN2, CCNB2, CCND3, CCNG1, CCNL1, CCNQP1, CCP110, CCPG1, CCT6B, CD109, CD151, CD300E, CD36, CD44, CD5, CD55, CD59, CD83, CDC14B, CDC14C, CDC27, CDC42BPG, CDC42EP3, CDC45,
CDC50CP, CDC6, CDCA4, CDCA7L, CDH13, CDH22, CDH23, CDH3, CDH4, CDK11B, CDK15, CDK18, CDK3, CDK5, CDKN1A, CDKN2AIP, CDKN3, CDR2L, CDV3, CDYL, CELA3B, CELF4, CELF5, CEMIP, CEMIP2,
CEP152, CEP162, CEP350, CEP55, CEP57, CEP95, CER1, CERK, CFAP263, CFAP410, CFAP45, CFAP52, CFAP68, CFLAR, CFLAR-AS1, CGB3, CGN, CGNL1, CHAF1A, CHAF1B, CHCHD7, CHD1, CHD3, CHD9, CHI3L1,
CHML, CHMP3, CHMP4B, CHODL, CHPF2, CHRM3, CHRM5, CHRNA9, CHST11, CHST6, CIMAP1C, CIPC, CIRBP, CISD1, CIZ1, CKMT1B, CLCF1, CLCN3, CLCN6, CLDN1, CLDN14, CLDN18, CLDN22, CLDN3, CLDN4,
CLDN6, CLDN7, CLEC16A, CLIC4, CLIP1, CLIP2, CLIP4, CLK4, CLSTN1, CLTC, CLTRN, CLU, CMIP, CMKLR1, CMTM3, CMTR1, CNDP2, CNGA3, CNGA4, CNIH1, CNN2, CNNM1, CNOT1, CNOT12, CNTLN,
CNTNAP2, CNTNAP3, COA8, COBLL1, COG1, COL12A1, COL17A1, COL18A1, COL18A1-AS1, COL21A1, COL22A1, COL23A1, COL4A1, COL5A2, COL7A1, COMMD2, COMMD7, COP1, COPS8, COPS9, COQ2, COQ4, COQ8B, CORO1C, CORO2B,
COTL1, COX7B2, COX8C, CP, CPA4, CPE, CPEB3, CPEB4, CPNE2, CPOX, CPSF6, CPZ, CRABP2, CRACD, CRACR2B, CRB1, CREB1, CREB3, CREB5, CREG2, CRIM1, CRIPTO, CRTAM, CRY1, CRYBG2,
CRYGN, CSMD2, CSNK1E, CSNK1G3, CSRNP1, CST5, CSTF2T, CTBS, CTDSPL2, CTF1, CTIF, CTNNAL1, CTNNB1, CTNND1, CTPS1, CTPS2, CTSB, CTSC, CTSV, CTSZ, CUBN, CUEDC1, CWC27, CXCL6, CXCR4,
CXCR5, CXXC5, CYFIP2, CYP24A1, CYP26B1, CYP27C1, CYP2A13, CYP2A6, CYP2B6, CYP2B7P, CYP2C19, CYP2E1, CYP4B1, CYRIA, DAAM1, DAB1, DAB2IP, DACT1, DACT2, DAPP1, DARS2, DCAF11, DCLK1, DCLRE1A, DCLRE1B,
DCPH1, DCST2, DCSTAMP, DCUN1D2, DDA1, DDAH1, DDC, DDIT4, DDIT4L, DDX28, DDX39A, DDX47, DDX5, DDX51, DDX6, DEAF1, DEDD, DENND1B, DENND2B, DENND2C, DENND3, DENND4A, DENR, DEPDC7, DEXI,
DGCR6, DGKD, DHFR2, DHRS12, DHRS3, DHX32, DHX8, DIAPH3, DIDO1, DIP2C, DIP2C-AS1, DIRAS3, DIS3L, DISP1, DKFZP451A211, DKFZP547B139, DKK3, DLC1, DLG4, DLGAP1, DLGAP4, DMBX1, DMTF1, DMTN, DNAAF10,
DNAH5, DNAJB2, DNAJC15, DNAJC16, DNAJC18, DNAJC2, DNAJC25, DNAJC3, DNAJC30, DNAJC9, DNM1L, DNMBP, DNTTIP2, DOCK5, DOCK8, DOK5, DORIP1, DPH1, DPP8, DPYSL2, DRAP1, DRD2, DSC1, DSC2, DSCAML1,
DSE, DSG2, DSG3, DSG4, DSP, DST, DSTN, DTL, DTNB, DTX2P1-UPK3BP1-PMS2P11, DUS2, DUSP10, DUSP13B, DUSP14, DUSP29, DUSP5, DUSP6, DYRK1A, E2F3, E2F8, ECE2, ECH1, EDAR, EDIL3, EDN1,
EEA1, EED, EEF2KMT, EFCAB12, EFCAB14, EFHD2, EFL1, EFNA1, EFNA5, EGFL7, EGFL8, EGFLAM, EGFR, EGLN1, EGR2, EHD1, EHD3, EHF, EHHADH, EID3, EIF1, EIF1B, EIF2S1, EIF3A, EIF3J,
EIF4A2, EIF4E, EIF4EBP1, EIF4G2, EIF4H, ELAPOR2, ELK3, ELK4, ELL2, ELMO1, ELN, ELOVL2, ELP1, EMC6, EMILIN2, EMP1, ENAH, ENC1, ENO3, ENPEP, ENSA, ENTPD4, EOMES, EPB41L4A, EPB41L4A-AS1,
EPB42, EPC2, EPHA2, EPHA4, EPHB3, EPN2, EPS8, EPS8L1, EPSTI1, ERAP1, EREG, ERH, ERICH1, ERP29, ERRFI1, ESRP2, ESX1, ETFA, ETFB, ETS1, ETS2, ETV3L, ETV6, EVX2, EXOC3L2,
EXOC6, EXT1, EXT2, EXTL2, EYA2, EZR, F11R, F2, F2RL1, F3, F8, FADD, FADS1, FADS2, FAF2, FAM107B, FAM114A2, FAM124A, FAM131C, FAM135B, FAM161A, FAM167A, FAM169BP, FAM171A1, FAM174B,
FAM184A, FAM20A, FAM217B, FAM222A, FAM234B, FAM53B, FAM76B, FAM86C1P, FANK1, FAP, FAR1, FAS, FASTK, FAT2, FAT4, FAU, FBN1, FBN2, FBXL17, FBXL18, FBXL3, FBXO21, FBXO32, FBXO34, FBXW4,
FBXW4P1, FCHO2, FCHSD2, FEM1B, FERMT1, FGD2, FGD3, FGD4, FGF1, FGF13, FGF17, FGFR2, FGGY, FH, FHL2, FHOD1, FHOD3, FIBIN, FILIP1L, FKBP1A, FKBP2, FKSG49, FLJ12825, FLJ13773, FLJ16124,
FLNB, FLOT1, FLRT2, FLT1, FMN1, FMN2, FMOD, FN1, FNBP1, FNBP4, FNTB, FOLR3, FOSL1, FOSL2, FOXA1, FOXA2, FOXC1, FOXE1, FOXI1, FOXI2, FOXL2, FOXL2NB, FOXN4, FOXO3, FOXP2,
FOXQ1, FREM1, FREM2, FRG2C, FRK, FRMD6, FRMD8, FRY, FSHR, FST, FSTL3, FUBP1, FUBP3, FUNDC2, FURIN, FYB1, FYB2, FZD1, FZD4, FZD9, FZR1, G3BP1, GAB2, GABARAPL1, GABPB2,
GABRB3, GAD1, GAD2, GADD45A, GADD45B, GALNT10, GALNT11, GALNT15, GALNT17, GALNT7, GALNTL5, GANC, GARIN2, GAS5, GAS6, GAS7, GASK1B, GATA2, GATA3, GATA4, GATA6, GBA1, GBA1LP, GCLM, GCNT1,
GCNT2, GDE1, GDI2, GEMIN7, GET4, GFPT2, GID4, GID8, GIMAP1, GIMAP2, GIMAP4, GIMAP5, GIMAP6, GIMAP7, GIMAP8, GIN1, GIP, GJB3, GJB5, GKN1, GLI2, GLIPR1L1, GLIPR2, GLIS3-AS1, GLRX2,
GLRX3, GLS, GLT1D1, GLUD2, GLUL, GMPPB, GNA11, GNA13, GNA15, GNB5, GNG12, GNG2, GNG4, GNG5, GOLGA6B, GOLGA7B, GOLIM4, GOLM2, GOT1, GPA33, GPAT3, GPC1, GPC4, GPC6, GPD2,
GPHB5, GPM6B, GPN1, GPNMB, GPR21, GPR39, GPR45, GPR6, GPR78, GPR87, GPRC5A, GPX3, GRAP, GRAP2, GREB1, GRHL2, GRHL3, GRIA1, GRIA3, GRIK3, GRIN2B, GRIP1, GRPR, GRSF1, GSC,
GSDMC, GSDME, GSE1, GSG1, GSN, GSPT1, GSS, GSTZ1, GTF2A1, GTF2E2, GTF2H1, GTF2H2, GTF2I, GTF2IP1, GTF2IRD1, GTF2IRD2B, GTF3C5, GTPBP3, GUCY1B2, GUK1, GUSBP1, GUSBP15, GUSBP2, GUSBP4, GYG1,
GYPE, H2AC17, H2AC18, H2AC7, H2AC8, H2AJ, H2AX, H2AZ2, H2BC11, H2BC12, H2BC13, H2BC14, H2BC3, H2BW4P, H3-3B, H3-7, H3C12, H4C15, HABP4, HAND1, HAUS4, HBEGF, HCAR3, HCFC1R1, HDAC9,
HDDC2, HDGF, HEATR1, HEATR4, HEATR6, HECTD1, HELZ, HEMK2, HERC4, HERPUD2, HES1, HEXB, HIBCH, HIC1, HIC2, HIKESHI, HIP1R, HLA-E, HMCN1, HMCN2, HMGA2, HMGB4, HMGN2, HNF1B, HNF4A,
HNRNPA2B1, HNRNPH1, HNRNPH3, HNRNPK, HNRNPM, HNRNPU, HNRNPUL1, HOMER1, HOXA10, HOXA11, HOXA2, HOXA3, HOXA4, HOXA5, HOXA6, HOXA7, HOXA9, HOXB1, HOXC4, HOXC5, HOXC6, HOXC8, HOXC9, HOXD11, HOXD13,
HRK, HROB, HS3ST1, HS3ST2, HS3ST3A1, HS3ST3B1, HS6ST1, HSD17B4, HSDL2, HSP90AA1, HSP90AB1, HSPA4L, HSPA5, HSPB1, HSPB8, HSPBAP1, HSPE1, HTR1D, HTT, HYDIN, ID1, ID3, IDE, IDI1, IDO1,
IDO2, IER3, IER5, IFNE, IFNG, IFNGR1, IFNK, IFRD1, IFT122, IGBP1, IGF1R, IGFBP3, IGSF21, IKBKG, IKZF5, IL12B, IL17RA, IL18, IL18R1, IL1A, IL1R2, IL1RN, IL20RA, IL22RA2, IL24,
IL33R, IL38, IL4I1, IL4R, IL6R, IL7R, ILDR1, ILF2, IMPG2, INA, INIP, INO80C, INO80D, INPP4A, INPP5A, INSIG2, INTS14, INTS7, IP6K1, IPMK, IQCF3, IRAG2, IRF2BP1, IRF2BP2, IRF2BPL,
IRF6, IRX4, IRX5, ISY1, ITGA2, ITGA3, ITGA5, ITGA6, ITGA9, ITGAV, ITGB1, ITGB6, ITGB8, ITGBL1, ITPKC, ITPRIP, ITSN2, IVL, IVNS1ABP, IWS1, JADE1, JADE2, JAKMIP1, JAKMIP3, JARID2,
JAZF1, JKAMP, JMJD1C, JPT1, JUNB, JUP, KANK1, KANK4, KAT14, KAT6A, KAT6B, KBTBD2, KBTBD6, KCNB1, KCNF1, KCNG3, KCNH2, KCNIP2, KCNJ15, KCNK1, KCNK15, KCNMA1, KCNN2, KCNN4, KCNV2,
KCTD1, KCTD3, KCTD6, KDM3A, KDM4C, KDM5B, KDSR, KHDRBS3, KIAA0040, KIAA0513, KIAA0753, KIAA1671, KIF26B, KIFC3, KIR2DL5B, KIR2DS1, KIR2DS3, KIR2DS4, KIR2DS5, KIR3DL1, KISS1, KIZ, KL, KLC1, KLC3,
KLC4, KLF10, KLF3, KLF4, KLF5, KLF6, KLF7, KLHL14, KLHL4, KLHL6, KLK6, KLRA1P, KLRC1, KLRC2, KLRC3, KLRD1, KMO, KMT2C, KMT5B, KMT5C, KNSTRN, KPNA1, KPNA4, KRT13, KRT14,
KRT15, KRT16, KRT17, KRT19, KRT33A, KRT37, KRT5, KRT6A, KRT6B, KRT6C, KRT7, KRT71, KRT72, KRT74, KRT76, KRT78, KRT79, KRT8, KRT80, KRT9, KRTAP4-11, KYNU, L3HYPDH, LAD1, LAMA3,
LAMA5, LAMB3, LAMC1, LAMC2, LAMC3, LAPTM5, LARP1, LAT2, LCA5L, LDHA, LDHAL6A, LDHC, LDOC1, LEFTY1, LEFTY2, LEO1, LEPROTL1, LGALS3, LGALS8, LGALS9, LGI1, LGR5, LGR6, LHFPL2, LHX1,
LHX8, LIF, LIFR, LILRA1, LILRB1, LILRB4, LIMA1, LIMCH1, LIMK1, LIMK2, LIN28A, LIN54, LINC00472, LINC00479, LINC00869, LINC01121, LINC01465, LINC01555, LINC01559, LINC02694, LINC02817, LINC02915, LINC03040, LIPI, LLGL1,
LMCD1, LMNTD1, LMO1, LMO4, LMX1A, LMX1B, LNPEP, LNX1, LNX2, LOC284379, LOC284441, LOC284912, LOC338620, LOC401317, LOC441454, LOC541472, LOC541473, LOC554174, LOC613037, LOC644090, LOXL4, LPAR5, LPXN, LRATD2, LRBA,
LRCH1, LRFN2, LRFN4, LRIG1, LRIG3, LRP1, LRP11, LRP8, LRRC2, LRRC28, LRRC37A, LRRC37A5P, LRRC37B, LRRC37BP1, LRRC43, LRRC57, LRRC61, LRRC8A, LRRC8D, LRRFIP1, LRRN1, LRTM1, LRTOMT, LSM10, LSM8,
LTBP2, LTBP3, LUZP2, LYPD1, LYPD3, LYPD6B, LYSET, LYZL1, LYZL2, LYZL4, LZTS1, MAB21L4, MACC1, MACF1, MADD, MAF, MAFK, MAGEF1, MAGI1, MAGI3, MAL2, MALAT1, MALT1, MAML2, MAN1B1,
MANBA, MANBAL, MANEA, MAP1B, MAP2K3, MAP2K6, MAP3K13, MAP3K14, MAP3K21, MAP3K4, MAP3K7, MAP3K8, MAP3K9, MAP4, MAP7, MAPK10, MAPK6, MAPK8, MAPRE2, MARCHF11, MARCHF4, MARCHF5, MARF1, MARK3, MARVELD1,
MASTL, MAT2B, MATN2, MATR3, MAX, MAZ, MB21D2, MBD4, MBD5, MBNL1, MBNL2, MBOAT1, MBOAT2, MBTD1, MC1R, MCC, MCCC1, MCF2L2, MCFD2, MCL1, MCU, MCUB, MDC1, MDFI, MDH1,
MDM2, MDS2, MEAK7, MECOM, MED19, MED28, MEDAG, MEF2A, MEGF10, MEGF9, MEIG1, MEIS1, MELTF, MESD, MESP2, MET, METAP2, METTL17, METTL27, MEX3B, MFAP3, MFN2, MFSD12, MGC20647, MGME1,
MGST3, MIA2, MIB1, MICAL2, MICALL1, MICALL2, MIG7, MILR1, MINAR1, MINDY3, MIPOL1, MIR9-1HG, MIR99AHG, MISP, MITF, MIXL1, MKKS, MLLT10, MLYCD, MMP10, MMP13, MMP20, MMP9, MMRN2, MN1,
MNT, MOAP1, MOB3B, MOB4, MORF4L1, MORF4L2, MPHOSPH6, MPLKIP, MPZL1, MPZL2, MRC2, MRE11, MRGPRX1, MRM1, MRPL15, MRPL2, MRPL46, MRPL49, MRPS11, MRPS15, MRPS18A, MRPS18B, MRPS23, MRPS25, MRPS6,
MS4A14, MS4A6E, MS4A7, MSANTD1, MSANTD3, MSH6, MSMB, MT2A, MTFP1, MTHFR, MTHFS, MTMR1, MTMR11, MTRES1, MTURN, MTUS1, MUC20, MVB12B, MVP, MXI1, MXRA5, MXRA7, MYC, MYH11, MYH13,
MYH9, MYL10, MYLK, MYO10, MYO15A, MYO16, MYO1B, MYO1G, MYO3B, MYO5B, MYOCD, MYOF, MYORG, MZT2B, NAA40, NAA50, NAB2, NADK, NAIP, NALF2, NAMPT, NANOGP1, NANP, NARS2, NAV2,
NAV3, NBAS, NBEAL2, NBPF12, NBPF15, NBPF17P, NBPF9, NCEH1, NCLN, NCOA7, NDE1, NDFIP1, NDFIP2, NDRG1, NDRG4, NDST1, NDST2, NDUFB2, NEBL, NEDD4, NEDD4L, NEDD9, NEGR1, NEK6, NEK8,
NELL1, NENF, NET1, NFASC, NFATC2, NFE2L1, NFIL3, NFKB1, NFKBIA, NFX1, NFYB, NGF, NHERF1, NHLRC2, NHS, NIBAN2, NID2, NIT2, NKAIN1, NLRP1, NLRP12, NMD3, NME1, NME2, NME7,
NMRK1, NMUR2, NNAT, NOC4L, NOCT, NODAL, NOS2, NOS3, NOTCH1, NOTCH2, NOTCH2NLA, NOX5, NPBWR1, NPC1, NPC1L1, NPCDR1, NPM3, NPSA, NPTN, NPVF, NPY4R, NQO2, NR1D1, NR3C1, NR4A3,
NRCAM, NREP, NRG3, NRIP1, NRL, NRSN1, NRXN2, NSFL1C, NSUN2, NSUN3, NSUN5, NT5E, NTF3, NTM, NTN1, NUAK1, NUAK2, NUB1, NUCKS1, NUDCD3, NUDT18, NUMA1, NUMB, NUP37, NUP42,
NUP62, NUP88, NUSAP1, NXN, NXT1, ODC1, OGDHL, OGFRL1, OGT, OIP5, OLFML2A, OLR1, OPN3, OR1M1, OR2A20P, OR2A9P, OR6B3, OR6V1, OR7C1, ORC6, ORMDL3, OSBPL1A, OSBPL3, OSBPL7, OSCP1,
OSGIN2, OSTF1, OTOS, OVOL1, OVOL2, P2RY14, P2RY2, PA2G4P4, PABPC1, PACSIN1, PACSIN2, PACSIN3, PAFAH1B1, PAFAH1B2, PAGR1, PAK6, PALD1, PALLD, PALM2AKAP2, PALS1, PAN3, PAPOLA, PAPSS1, PARP1, PARP4,
PARP8, PARPBP, PARVA, PATJ, PAWR, PAX2, PAX6, PAX9, PBLD, PBOV1, PC, PCARE, PCBP1, PCDH1, PCDHGA1, PCDHGA10, PCDHGA11, PCDHGA12, PCDHGA2, PCDHGA3, PCDHGA4, PCDHGA5, PCDHGA6, PCDHGA7, PCDHGA8,
PCDHGA9, PCDHGB1, PCDHGB2, PCDHGB3, PCDHGB4, PCDHGB5, PCDHGB6, PCDHGB7, PCDHGB8P, PCDHGC4, PCDHGC5, PCID2, PCK2, PCSK2, PCTP, PDAP1, PDCD4, PDCD6, PDE10A, PDE4B, PDE4D, PDE4DIP, PDE8A, PDHA1, PDLIM1,
PDLIM2, PDYN, PDZD2, PDZK1, PDZRN3, PERP, PEX13, PFDN4, PFKFB2, PFN1, PGAP1, PGLS, PHACTR2, PHC2, PHETA1, PHF13, PHF19, PHF21A, PHIP, PHLDA2, PHLDB1, PHLDB2, PHLPP1, PICALM, PIGM,
PIK3C2B, PIK3CG, PIM1, PIP5K1A, PIPOX, PIRT, PISD, PITPNM2, PITX2, PIWIL1, PKD1L3, PKDCC, PKM, PKP1, PKP2, PLA2G2E, PLA2G6, PLAG1, PLAGL1, PLAU, PLAUR, PLB1, PLCB1, PLCH1, PLCXD2,
PLCZ1, PLD1, PLEC, PLEK2, PLEKHA1, PLEKHA4, PLEKHA7, PLEKHA8, PLEKHA8P1, PLEKHF1, PLEKHH2, PLEKHM3, PLN, PLOD2, PLP2, PLPP7, PLS3, PLXNA2, PLXNA4, PMAIP1, PMEPA1, PMFBP1, PML, PMS1, PMS2P1,
PMS2P2, PMS2P3, PMS2P5, PMVK, PNMA1, PNO1, PNP, PNPLA1, PNPLA2, POC1B, PODXL, POGLUT1, POGZ, POLD4, POLE3, POLG, POLG2, POLL, POLR1A, POLR1D, POLR1G, POLR2J, POLR2J3, POLR2J4, POLR3E,
POMT2, POSTN, POU2F1, POU5F1, PPA1, PPFIA4, PPIF, PPIP5K1, PPIP5K2, PPM1A, PPM1D, PPM1H, PPM1J, PPP1R12B, PPP1R13L, PPP1R15A, PPP1R15B, PPP1R16B, PPP1R3D, PPP2R2D, PPP2R5A, PPP2R5C, PPP3CA, PRAG1, PRAP1,
PRDM1, PRDM10, PRDM10-DT, PRDM14, PRDX1, PRDX5, PRDX6, PRELID2, PREX1, PRICKLE2, PRIMA1, PRKAB2, PRKAG2, PRKCH, PRKCQ, PRKN, PRKRIP1, PRL, PRLR, PRMT2IP, PRNP, PRR15, PRR23E, PRR3, PRR34,
PRRG4, PRRT1, PRRT2, PRSS22, PRSS23, PRSS54, PRXL2A, PSCA, PSEN1, PSKH2, PSMB7, PSMC2, PSMD14, PSMD6, PSPC1, PTBP3, PTGER1, PTGES, PTGFRN, PTHLH, PTK2, PTMA, PTP4A1, PTPN13, PTPN21,
PTPRB, PTPRE, PTPRF, PTPRK, PTPRM, PTPRO, PTPRR, PTPRS, PTPRT, PTPRU, PTS, PUM1, PUM3, PURB, PUS10, PVT1, PXN, PXT1, PYCR2, QKI, QSOX1, QTRT2, RAB17, RAB20, RAB25,
RAB27B, RAB37, RAB38, RAB40C, RAB4A, RAB5B, RABEP1, RABGAP1, RABGAP1L, RABL2A, RABL2B, RAD1, RAD18, RAD9A, RAI1, RALGPS1, RANBP2, RANGAP1, RAP2A, RAP2B, RAPGEF1, RAPH1, RARB, RARRES2, RASA2,
RASA4, RASAL2, RASEF, RASGEF1B, RASGRF1, RASL11B, RASSF10, RASSF3, RASSF5, RBBP5, RBKS, RBM25, RBMS3, RBPJ, RCBTB1, RCC1, RCC1L, RCC2, RCSD1, RD3, RDH11, RDH13, RDH16, RDX, REEP5,
RELT, REPIN1, REPS2, RESF1, REV1, REV3L, RFC2, RFC5, RFK, RGMB, RGPD6, RGS12, RGS3, RHBDD1, RHCG, RHEB, RHOBTB3, RHOC, RHOD, RHOF, RHOJ, RHOU, RIMBP3, RIMBP3B, RIMBP3C,
RIN1, RIN2, RIN3, RING1, RIOK3, RIPK4, RIPPLY1, RLF, RMC1, RMI1, RMND1, RNASE9, RNF103, RNF11, RNF144B, RNF146, RNF152, RNF168, RNF169, RNF19A, RNF212, RNF213, RNH1, RNLS, RNPEPL1,
RO60, ROR1, ROR2, RP1L1, RPAIN, RPIA, RPL24, RPL3, RPL32P3, RPL37, RPL4, RPLP2, RPRM, RPS18P1, RPS27L, RPS6KC1, RRBP1, RREB1, RRP15, RSPRY1, RTKN2, RTN4, RTN4RL1, RTTN, RUNX1,
RUNX1-IT1, RUNX1T1, RWDD1, RXRB, RXRG, RYK, RYR3, S100A10, S100A2, S100P, S100PBP, S1PR3, S1PR4, SAAL1, SACK1A, SACK1F, SACM1L, SAG, SALL1, SALL4, SAMD1, SAMD9, SAMSN1, SARAF, SAT1,
SAV1, SBDS, SCAMP1, SCARNA17, SCARNA3, SCD, SCD5, SCEL, SCGB1A1, SCNN1A, SCRN1, SCYL3, SDCCAG8, SDK1, SDK2, SDR16C5, SDSL, SEC14L2, SEC22A, SEC61B, SEL1L, SELENOH, SEMA3C, SEMA3E, SEMA5A,
SEMA6D, SEMA7A, SEPTIN9, SERF1A, SERINC2, SERINC3, SERPINB13, SERPINB2, SERPINB5, SERPINB7, SERPINB8, SERPIND1, SERPINE1, SERTAD2, SERTAD3, SERTAD4, SESTD1, SETBP1, SETD2, SETD6, SEZ6, SFN, SFR1, SFRP1, SFSWAP,
SFT2D2, SFXN4, SGCZ, SGMS1, SGPL1, SH2D3A, SH2D4A, SH3BP5, SH3GL1P2, SH3PXD2A, SH3RF1, SH3RF2, SHB, SHC3, SHE, SHLD2, SHQ1, SHTN1, SIAH2, SIGIRR, SIGLEC11, SIK2, SIN3A, SIPA1L1, SIPA1L2,
SIRPB2, SKAP2, SKIL, SLAMF1, SLC12A3, SLC12A8, SLC13A3, SLC14A2, SLC16A1, SLC19A2, SLC1A1, SLC1A3, SLC20A1, SLC20A2, SLC22A16, SLC24A4, SLC25A12, SLC25A13, SLC25A19, SLC25A24, SLC25A28, SLC25A44, SLC25A45, SLC26A5, SLC28A3,
SLC2A14, SLC2A9, SLC30A1, SLC30A7, SLC31A2, SLC33A1, SLC34A2, SLC35A3, SLC35A4, SLC35B3, SLC35D1, SLC35E2A, SLC35F2, SLC35F3, SLC35F5, SLC36A2, SLC37A2, SLC38A2, SLC39A13, SLC39A9, SLC3A2, SLC44A5, SLC46A3, SLC47A2, SLC49A4,
SLC4A11, SLC4A1AP, SLC4A2, SLC50A1, SLC5A3, SLC6A15, SLC6A20, SLC71A1, SLC7A1, SLC7A5, SLC7A5P2, SLC7A6, SLC7A8, SLC8A1, SLC9A1, SLC9D1, SLX1B, SLX4IP, SMAD1, SMAD2, SMAD3, SMAD6, SMAD7, SMARCD3, SMC2,
SMG1, SMG7, SMG9, SMIM19, SMIM3, SMN2, SMOX, SMPD1, SMPD4, SMTNL1, SMURF1, SMURF2, SMYD2, SNAI2, SNAP23, SNCG, SNHG3, SNORA37, SNORA59B, SNORA74A, SNORD123, SNORD44, SNORD75, SNORD77, SNORD78,
SNORD79, SNORD81, SNRPE, SNRPF, SNX11, SNX16, SNX18, SNX5, SNX7, SNX9, SOAT1, SOCS6, SOS2, SOST, SOX12, SOX17, SOX21, SP2, SPACA9, SPAG9, SPATA1, SPATA12, SPATA31B1P, SPATA9, SPCS2,
SPDL1, SPDYE1, SPECC1, SPESP1, SPIN1, SPINK1, SPINT2, SPMIP3, SPOCK3, SPON2, SPPL3, SPRED1, SPRED2, SPRY2, SPRY4, SPTB, SPTBN1, SPTLC2, SPTLC3, SQOR, SRC, SREBF1, SREK1IP1, SRI, SRL,
SRRM4, SRSF3, SRSF7, SRY, SSBP3, ST20, ST20-AS1, ST3GAL2, ST3GAL4, ST3GAL5, ST6GAL2, ST6GALNAC4, ST7, ST7-OT4, ST8SIA1, ST8SIA4, STAG3L2, STAM2, STAP2, STARD13, STARD4, STAT4, STING1, STK10, STK17A,
STK35, STK38L, STK40, STOM, STON2, STRC, STRIP2, STRN, STRN3, STT3B, STX10, STX17, STX1A, STX6, STX8, STYX, STYXL2, SUCLA2, SUCO, SUFU, SUGCT, SULF2, SULT1A4, SUMO1P1, SUMO2,
SUN1, SUPT16H, SUPT7L, SUSD1, SUSD6, SV2B, SVIL, SWAP70, SYK, SYNDIG1L, SYNE1, SYNE2, SYNJ1, SYNM, SYNPO, SYNPO2L, SYT2, SYTL2, TAAR1, TACC1, TACSTD2, TADA1, TAF1, TAF5L, TAF8,
TAGLN2, TAL2, TALDO1, TANC1, TARBP1, TAS2R1, TAX1BP1, TAX1BP3, TBC1D13, TBC1D14, TBC1D15, TBC1D17, TBC1D2, TBC1D22B, TBC1D5, TBK1, TBL1XR1, TBL2, TBX19, TBX3, TBXAS1, TCEA1, TCERG1L, TCF4, TCF7L1,
TCF7L2, TCIM, TDRD10, TDRD3, TDRD7, TECR, TEDC1, TEDDM1, TEFM, TENM2, TES, TESC, TEX12, TEX38, TFAP2A, TFAP2C, TFPI2, TGFA, TGFB2, TGFBI, TGFBR2, TGIF1, TGIF2, TGM2, TH,
THADA, THAP9, THBD, THBS1, THEM4, THEMIS, THOC6, THRA, THSD7B, TIAM2, TIMM10, TINAGL1, TIPARP, TIPRL, TJP1, TJP2, TLCD1, TLCD3A, TLE1, TLN1, TLNRD1, TLR4, TLR5, TM2D2, TM4SF1,
TM6SF1, TMBIM1, TMC1, TMC3, TMC5, TMED10, TMED3, TMED8, TMEFF1, TMEM105, TMEM107, TMEM108, TMEM116, TMEM132B, TMEM132D, TMEM135, TMEM163, TMEM170A, TMEM176A, TMEM176B, TMEM244, TMEM245, TMEM255B, TMEM259, TMEM260,
TMEM268, TMEM270, TMEM39A, TMEM40, TMEM45B, TMEM52B, TMEM80, TMEM86A, TMEM87A, TMEM87B, TMEM92, TMEM95, TMOD3, TMPRSS11D, TMPRSS4, TMPRSS5, TMTC1, TMTC3, TMUB1, TMX2, TNC, TNFAIP8, TNFRSF10B, TNFRSF12A, TNFRSF1A,
TNFRSF8, TNFSF15, TNFSF18, TNFSF4, TNFSF8, TNIK, TNIP1, TNK2, TNPO1, TNR, TOB1, TOGARAM2, TOMM20, TOMM7, TOP2B, TOR1AIP1, TOR3A, TOX2, TP53I11, TP53TG5, TPD52, TPK1, TPM1, TPM3, TPM4,
TPRA1, TRA2B, TRAF3IP2, TRAF7, TRAK1, TRAM1, TRAPPC3, TRAPPC9, TRDMT1, TREH, TRIB1, TRIM2, TRIM25, TRIM26, TRIM29, TRIM32, TRIM34, TRIM50, TRIM55, TRIM56, TRIM6, TRIM6-TRIM34, TRIM71, TRIM78P, TRIM8,
TRMT9B, TRPA1, TRPM7, TRPV3, TRUB2, TSC22D1, TSC22D2, TSEN2, TSHZ3, TSKU, TSPAN15, TSPAN18, TSPAN4, TSPAN5, TSPAN8, TTBK2, TTC23, TTC7A, TTL, TTYH3, TUBA1A, TUBA1C, TUBB, TUBB2A, TUBB2B,
TUBB6, TUFT1, TUT1, TUT4, TVP23C, TXN, TXN2, TXNRD1, TYRO3, TYRO3P, TYW1, UACA, UAP1, UBAC2, UBALD1, UBC, UBE2D1, UBE2Q2, UBE2R2, UBIAD1, UBL3, UBQLN1, UBR7, UCHL5, UCN3,
UFD1, UGT1A1, UGT1A10, UGT1A3, UGT1A4, UGT1A5, UGT1A6, UGT1A7, UGT1A8, UGT1A9, UHMK1, UHRF1, ULBP3, ULK4, UNC79, UPF3A, UPK1B, UPP1, UQCRHL, URB2, USP2, USP20, USP24, USP3, USP53,
USPL1, UST, UTP25, UTRN, VANGL1, VASH1, VCAM1, VCL, VCPIP1, VDAC2, VIM, VLDLR, VOPP1, VPS13B, VPS13C, VPS13D, VPS18, VPS35, VPS35L, VPS36, VPS37B, VPS37C, VPS37D, VRTN, VSNL1,
VTI1B, VWA3B, VWCE, WARS1, WASF2, WASH2P, WASH3P, WBP4, WDFY3, WDR1, WDR18, WDR31, WDR37, WDR44, WDR75, WDR81, WDR86, WDR88, WDR89, WEE1, WLS, WNK1, WNT2B, WNT4, WNT9A,
WSB1, WSB2, WSCD1, WSCD2, WWC1, WWTR1, XDH, XIAP, XKR6, XKR7, XPA, XRCC2, XRCC3, XRRA1, XYLT2, YAP1, YARS1, YARS2, YME1L1, YOD1, YPEL2, YWHAQ, YWHAZ, YY1, ZBED10P,
ZBED2, ZBED5, ZBP1, ZBTB1, ZBTB16, ZBTB25, ZBTB26, ZBTB6, ZBTB8A, ZC3H12A, ZC3H12C, ZC3H7A, ZDHHC3, ZDHHC5, ZFAND5, ZFAS1, ZFP36L1, ZFP91, ZHX2, ZMIZ1, ZMYND8, ZNF114, ZNF143, ZNF148, ZNF165,
ZNF18, ZNF184, ZNF202, ZNF326, ZNF335, ZNF33A, ZNF341, ZNF362, ZNF365, ZNF367, ZNF385B, ZNF408, ZNF462, ZNF516, ZNF532, ZNF592, ZNF608, ZNF630, ZNF648, ZNF670, ZNF695, ZNF703, ZNF775, ZNF830, ZNFX1,
ZNG1A, ZNG1E, ZNHIT2, ZNRF2, ZNRF3, ZSCAN25, ZSWIM5, ZW10, ZWILCH
